# 16S rRNA (adenine(1518)-N(6)/adenine(1519)-N(6))-dimethyltransferase activity

Organism: Pseudomonas aeruginosa PAO1
Source: Gene Ontology annotations
Aspect: molecular function
Evidence codes: IEA electronic annotation

Catalysis of the reaction: 4 S-adenosyl-L-methionine + adenine(1518)/adenine(1519) in 16S rRNA = 4 S-adenosyl-L-homocysteine + N(6)-dimethyladenine(1518)/N(6)-dimethyladenine(1519) in 16S rRNA.

Genes annotated directly (1):
- ksgA (ribosomal RNA small subunit methyltransferase A): enables, IEA

Identifier: GO:0052908
Parent terms: is a rRNA (adenine-N6,N6-)-dimethyltransferase activity
